# cardia bifida

Organism: Mus musculus
Source: Mouse Genome Informatics, Mammalian Phenotype annotations of single-gene genotypes

failure of the bilateral myocardial cells to coalesce into a single central heart tube resulting in the presence of two independent hearts

Genes whose perturbation gives this phenotype (17):
- Alg13 (asparagine-linked glycosylation 13): Alg13<Gt(P035H04)Wrst>/Y
- Apc (APC, WNT signaling pathway regulator): Apc<tm3Mmt>/Apc<tm3Mmt> PMID:12645927
- Axin1 (axin 1): Axin1<Fu-Tg1>/Axin1<Fu-Tg1> PMID:19204372; Axin1<tm3Cos>/Axin1<tm3Cos> PMID:19204372; Axin1<tm4Cos>/Axin1<tm4Cos> PMID:19204372
- Axin2 (axin 2): Axin2<canp>/Axin2<canp> PMID:21555575
- Chmp5 (charged multivesicular body protein 5): Chmp5<tm1Gho>/Chmp5<tm1Gho> PMID:16567502
- Flrt3 (fibronectin leucine rich transmembrane protein 3): Flrt3<tm1Rob>/Flrt3<tm1Rob> PMID:18448090; Flrt3<tm2Kln>/Flrt3<tm2Kln> PMID:19056886
- Foxp4 (forkhead box P4): Foxp4<tm1Eem>/Foxp4<tm1Eem> PMID:15361625
- Furin (furin, paired basic amino acid cleaving enzyme): Furin<tm1Ajmr>/Furin<tm1Ajmr> PMID:9811571
- Gata4 (GATA binding protein 4): Gata4<tm1Eno>/Gata4<tm1Eno> PMID:9136933
- Hgs (HGF-regulated tyrosine kinase substrate): Hgs<tm1Sor>/Hgs<tm1Sor> PMID:10364163
- Hif1a (hypoxia inducible factor 1, alpha subunit): Hif1a<tm1Pec>/Hif1a<tm1Pec> PMID:14659802
- Mesp1 (mesoderm posterior 1): Mesp1<tm3Ysa>/Mesp1<tm3Ysa> PMID:10393122
- Nckap1 (NCK-associated protein 1): Nckap1<khlo>/Nckap1<khlo> PMID:16831833
- Ovol2 (ovo like zinc finger 2): Ovol2<tm1Xdai>/Ovol2<tm1Xdai> PMID:16423343
- Poglut1 (protein O-glucosyltransferase 1): Poglut1<Gt(IST10323G11)Tigm>/Poglut1<Gt(IST10323G11)Tigm> PMID:21490058
- Pten (phosphatase and tensin homolog): Pten<m1un>/Pten<m1un> PMID:15755804
- Zfp568 (zinc finger protein 568): Zfp568<chato>/Zfp568<chato> PMID:18701545

Identifier: MP:0004187
Parent terms: is a abnormal heart tube morphology
